Organism: Homo sapiens
Source: Harmonizome dataset GO Cellular Component Annotations 2023
Set type: cellular component
Association: gene-cellular component associations from curated gene annotations
Measurement: association by literature curation

Genes (15):
CASP2, CASP9, CFH, COLEC10, COLEC11, CRADD, FCN1, FCN2, FCN3, HTRA2, MBL2, PIDD1, PLAU, PLAUR, THBD

Gene list: endopeptidase complex
Link: http://amigo.geneontology.org/amigo/term/GO:1905369
